Organism: Homo sapiens
Source: Human Phenotype Ontology gene annotations

Genes with this phenotype in their diseases (9):
- CACNA1S (calcium voltage-gated channel subunit alpha1 S): Hypokalemic periodic paralysis (ORPHA:681, very rare); Thyrotoxic periodic paralysis (ORPHA:79102, very rare)
- KCNJ18 (potassium inwardly rectifying channel subfamily J member 18): Thyrotoxic periodic paralysis (ORPHA:79102, very rare)
- SCN4A (sodium voltage-gated channel alpha subunit 4): Hypokalemic periodic paralysis (ORPHA:681, very rare)
- GABRA3 (gamma-aminobutyric acid type A receptor subunit alpha3): Thyrotoxic periodic paralysis (ORPHA:79102, very rare)
- PPOX (protoporphyrinogen oxidase): Variegate porphyria (ORPHA:79473, occasional)
- KCNE3 (potassium voltage-gated channel subfamily E regulatory subunit 3): Hypokalemic periodic paralysis (ORPHA:681, very rare)
- CPOX (coproporphyrinogen oxidase): hereditary coproporphyria (OMIM:121300)
- HMBS (hydroxymethylbilane synthase): acute intermittent porphyria (autosomal dominant) (OMIM:176000); Acute intermittent porphyria (ORPHA:79276, occasional)
- ALAD (aminolevulinate dehydratase): porphyria due to ALA dehydratase deficiency (OMIM:612740, 1/1)

Phenotype: Respiratory paralysis
Inability to move the muscles of respiration.
Identifier: HP:0002203
Parent terms: is a Paralysis; is a Weakness of muscles of respiration
